Organism: Rattus norvegicus
Source: Rat Genome Database disease ontology annotations
Evidence codes: ISO sequence orthology

Genes annotated directly (1):
- Nsd3 (nuclear receptor binding SET domain protein 3): ISO from ClinVar PMID:25741868

Disease: NUT midline carcinoma
A carcinoma that is characterized by a BRD4-NUT translocation involving the rearrangement of the bromodomain-containing protein 4 (BRD4) and the gene encoding nuclear protein of the testis (NUT) at 15q14, BRD4-NUT t(15;19)(q14;q13.1) and arises from midline epithelial structures, most commonly the head, neck, and mediastinum.
Identifier: DOID:0060463
Synonyms: nuclear protein in testis midline carcinoma
Parent terms: is a carcinoma
